Organism: Homo sapiens
Source: DSigDB
Evidence: ChEMBL activity

Targets (2):
- TP53 (tumor protein p53): Potency 25118.9 nM
- UBE2N (ubiquitin conjugating enzyme E2 N): IC50 9492.0 nM; IC50 8920.0 nM

Compound: Methylbenzethonium chloride
